GO term: cellular response to type II interferon
Species: Xenopus tropicalis
Database: Gene Ontology annotations
Description: Any process that results in a change in state or activity of a cell (in terms of movement, secretion, enzyme production, gene expression, etc.) as a result of an interferon-gamma stimulus. Interferon gamma is the only member of the type II interferon found so far.
Identifier: GO:0071346
Synonyms: cellular response to immune interferon
Parent terms: is a response to type II interferon; is a cellular response to cytokine stimulus
Child terms with annotated genes: type II interferon-mediated signaling pathway (2)
Aspect: biological process
Evidence codes: IEA electronic annotation

Genes annotated directly (1):
- dapk1 (death associated protein kinase 1): acts upstream of or within, IEA

Further genes annotated to more specific terms (2):
stat4, stat1
